Organism: Mus musculus
Source: Gene Ontology annotations
Aspect: cellular component
Evidence codes: IBA biological aspect of ancestor; IDA direct assay; IEA electronic annotation; ISO sequence orthology

Genes annotated directly (5):
- Akap6 (A kinase anchor protein 6): located in, ISO
- Casq1 (calsequestrin 1): located in, ISO; IEA
- Jph1 (junctophilin 1): located in, IDA PMID:10949023
- Reep5 (receptor accessory protein 5): located in, IDA PMID:32075961
- Trdn (triadin): is active in, IBA | located in, ISO

GO term: junctional sarcoplasmic reticulum membrane
The part of the sarcoplasmic reticulum membrane that contains calcium release channels, is devoted to calcium release and is juxtaposed to transverse tubule membrane. The junctional sarcoplasmic reticulum membrane consists of the junctional region of the terminal cisterna membrane.
Identifier: GO:0014701
Parent terms: is a sarcoplasmic reticulum membrane
